Organism: Homo sapiens
Source: DisGeNET, all sources
Class: Neoplastic Process

Score below 0.1, mostly text-mined (105):
- KRT7 (keratin 7)
- KIT (KIT proto-oncogene, receptor tyrosine kinase)
- VIM (vimentin)
- TFEB (transcription factor EB)
- CLDN8 (claudin 8)
- MIR200B (microRNA 200b)
- MIR210 (microRNA 210)
- MIR221 (microRNA 221)
- MIR498 (microRNA 498)
- SLC25A5 (solute carrier family 25 member 5)
- CCND1 (cyclin D1)
- BCL2 (BCL2 apoptosis regulator)
- BRAF (B-Raf proto-oncogene, serine/threonine kinase)
- CASP3 (caspase 3)
- CD9 (CD9 molecule)
- CD44 (CD44 molecule (IN blood group))
- CDH1 (cadherin 1)
- CDH16 (cadherin 16)
- CDR2 (cerebellar degeneration related protein 2)
- CLDN7 (claudin 7)
- DES (desmin)
- ESR1 (estrogen receptor 1)
- FGFR1 (fibroblast growth factor receptor 1)
- FOLH1 (folate hydrolase 1)
- GAS6 (growth arrest specific 6)
- GATA3 (GATA binding protein 3)
- SFN (stratifin)
- NR3C1 (nuclear receptor subfamily 3 group C member 1)
- HCK (HCK proto-oncogene, Src family tyrosine kinase)
- HMMR (hyaluronan mediated motility receptor)
- HOXA9 (homeobox A9)
- IGF1 (insulin like growth factor 1)
- IGFBP3 (insulin like growth factor binding protein 3)
- IGFBP5 (insulin like growth factor binding protein 5)
- CD82 (CD82 molecule)
- LDHA (lactate dehydrogenase A)
- MCM2 (minichromosome maintenance complex component 2)
- MITF (melanocyte inducing transcription factor)
- MSMB (microseminoprotein beta)
- MST1 (macrophage stimulating 1)
- PAX2 (paired box 2)
- POLR2A (RNA polymerase II subunit A)
- POMC (proopiomelanocortin)
- PRKCA (protein kinase C alpha)
- PRKCB (protein kinase C beta)
- PRL (prolactin)
- KLK7 (kallikrein related peptidase 7)
- PTGS2 (prostaglandin-endoperoxide synthase 2)
- BRD2 (bromodomain containing 2)
- S100A1 (S100 calcium binding protein A1)
- SAG (S-antigen visual arrestin)
- SLC2A1 (solute carrier family 2 member 1)
- SLC2A2 (solute carrier family 2 member 2)
- SLC2A4 (solute carrier family 2 member 4)
- SOX10 (SRY-box transcription factor 10)
- TFE3 (transcription factor binding to IGHM enhancer 3)
- TP53 (tumor protein p53)
- VCAM1 (vascular cell adhesion molecule 1)
- VHL (von Hippel-Lindau tumor suppressor)
- BSND (barttin CLCNK type accessory subunit beta)
- H4C9 (H4 clustered histone 9)
- H4C1 (H4 clustered histone 1)
- H4C4 (H4 clustered histone 4)
- H4C6 (H4 clustered histone 6)
- H4C12 (H4 clustered histone 12)
- H4C11 (H4 clustered histone 11)
- H4C3 (H4 clustered histone 3)
- H4C8 (H4 clustered histone 8)
- H4C2 (H4 clustered histone 2)
- H4C5 (H4 clustered histone 5)
- H4C13 (H4 clustered histone 13)
- H4C14 (H4 clustered histone 14)
- WDHD1 (WD repeat and HMG-box DNA binding protein 1)
- RASSF1 (Ras association domain family member 1)
- HYAL4 (hyaluronidase 4)
- AMACR (alpha-methylacyl-CoA racemase)
- SCG3 (secretogranin III)
- BHD
- KRT20 (keratin 20)
- REXO1 (RNA exonuclease 1 homolog)
- FNIP2 (folliculin interacting protein 2)
- DERL1 (derlin 1)
- CDC73 (cell division cycle 73)
- TMPRSS13 (transmembrane serine protease 13)
- AKT1S1 (AKT1 substrate 1)
- LMLN (leishmanolysin like peptidase)
- FNIP1 (folliculin interacting protein 1)
- PRRT2 (proline rich transmembrane protein 2)
- MAL2 (mal, T cell differentiation protein 2)
- H4C16 (H4 histone 16)
- ZFP42 (ZFP42 zinc finger protein)
- FLCN (folliculin)
- LIAT1 (ligand of ATE1)
- MIR10B (microRNA 10b)
- MIR126 (microRNA 126)
- MIR139 (microRNA 139)
- MIR141 (microRNA 141)
- MIR155 (microRNA 155)
- MIR183 (microRNA 183)
- MIR200C (microRNA 200c)
- MIR205 (microRNA 205)
- MIR21 (microRNA 21)
- MIR222 (microRNA 222)
- MIR31 (microRNA 31)
- H4C15 (H4 clustered histone 15)

Disease: Oncocytic Neoplasm
UMLS: C1378050
